Relations of Homo sapiens SYN3 in MSigDB transcription factor motif sets, through Pathway Commons

SYN3 has its expression controlled by FOXA1.